GO term: nickel cation transport
Species: Arabidopsis thaliana
Database: Gene Ontology annotations
Description: The directed movement of nickel (Ni) cations into, out of or within a cell, or between cells, by means of some agent such as a transporter or pore.
Identifier: GO:0015675
Parent terms: is a transition metal ion transport
Child terms with annotated genes: nickel cation transmembrane transport (1)
Aspect: biological process
Evidence codes: IMP mutant phenotype

Genes annotated directly (2):
- IREG2 (iron regulated 2): acts upstream of or within, IMP PMID:19861554
- IRT1 (iron-regulated transporter 1): acts upstream of or within, IMP PMID:21742768
